Organism: Drosophila melanogaster
Source: Gene Ontology annotations
Aspect: biological process
Evidence codes: IMP mutant phenotype

Genes annotated directly (1):
- drd (drop dead): involved in, IMP PMID:19500585

Further genes annotated to more specific terms (11):
- Npc1b (Niemann-Pick type C-1b)
- Bx (Beadex)
- Npc1a (Niemann-Pick type C-1a)
- Atg9 (Autophagy-related 9)
- Atg17 (Autophagy-related 17)
- Col4a1 (Collagen type IV alpha 1)
- Atg13 (Autophagy-related 13)
- upd1 (unpaired 1)
- upd3 (unpaired 3)
- Atg1 (Autophagy-related 1)
- upd2 (unpaired 2)

GO term: digestive system process
A physical, chemical, or biochemical process carried out by living organisms to break down ingested nutrients into components that may be easily absorbed and directed into metabolism.
Identifier: GO:0022600
Parent terms: is a system process; part of digestion
Child terms with annotated genes: maintenance of gastrointestinal epithelium (8); gastric motility (1); intestinal absorption (2)
